Organism: Dictyostelium discoideum
Source: Gene Ontology annotations
Aspect: molecular function
Evidence codes: IBA biological aspect of ancestor; IEA electronic annotation; ISS sequence or structural similarity

Genes annotated directly (3):
- gcn5 (GCN5-related N-acetyltransferase): enables, IEA; ISS
- taf1 (HAF group protein): enables, IEA; ISS
- tra1 (PIKK family protein kinase): enables, ISS

Genes annotated directly: enables, IBA (49):
DDB_G0291854, DDB_G0288341, DDB_G0282411, DDB_G0277567, DDB_G0278749, med15, DDB_G0267988, DDB_G0267812, DDB_G0267800, DDB_G0279051, DDB_G0275835, DDB_G0267804, DDB_G0283545, DDB_G0293612, mybW, DDB_G0284097, DDB_G0288693, DDB_G0284063, DDB_G0283499, DDB_G0282155, DDB_G0270632, DDB_G0275591, DDB_G0292230, DDB_G0276719, DDB_G0267828,
DDB_G0290977, DDB_G0288555, DDB_G0279751, DDB_G0284311, DDB_G0278681, DDB_G0280845, DDB_G0281289, DDB_G0269374, DDB_G0277495, DDB_G0277111, DDB_G0275189, DDB_G0272194, DDB_G0286807, DDB_G0269402, DDB_G0268350, DDB_G0275739, DDB_G0293050, hbx13, DDB_G0288965, DDB_G0286295, DDB_G0279673, DDB_G0271384, DDB_G0289019, DDB_G0285047

Genes annotated directly: enables, IEA (4):
DDB_G0279699 DDB_G0275017 DDB_G0275159 DDB_G0274269

GO term: histone acetyltransferase activity
Catalysis of the reaction: L-lysyl-[histone] + acetyl-CoA = N6-acetyl-L-lysyl-[histone] + CoA + H+.
Identifier: GO:0004402
Synonyms: histone acetylase activity; histone lysine acetyltransferase activity
Parent terms: is a protein-lysine-acetyltransferase activity; is a histone modifying activity
Child terms with annotated genes: histone H3 acetyltransferase activity (1); histone H4 acetyltransferase activity (2)
